Organism: Mus musculus
Source: miEAA, TransmiR Transcription factors precursor

microRNAs (94):
mmu-mir-6994, mmu-mir-7661, mmu-mir-7068, mmu-mir-1892, mmu-mir-8102, mmu-mir-6913, mmu-mir-7670, mmu-mir-6933, mmu-mir-6387, mmu-mir-9718, mmu-mir-1947, mmu-mir-8112, mmu-mir-292b, mmu-mir-1843b, mmu-mir-6958, mmu-mir-7a-1, mmu-mir-186, mmu-mir-5104b, mmu-mir-12194, mmu-mir-7675, mmu-mir-1291, mmu-mir-6540, mmu-mir-362, mmu-mir-5122, mmu-mir-3092,
mmu-mir-30e, mmu-mir-686, mmu-mir-770, mmu-mir-8115, mmu-mir-671, mmu-mir-501, mmu-mir-3098, mmu-mir-290b, mmu-mir-1894, mmu-mir-6984, mmu-mir-5620, mmu-mir-1938, mmu-mir-15b, mmu-mir-1950, mmu-mir-6236, mmu-mir-7071, mmu-mir-3064, mmu-mir-3099, mmu-mir-7024, mmu-mir-5121, mmu-mir-6906, mmu-mir-532, mmu-mir-1893, mmu-mir-7017, mmu-mir-8092,
mmu-mir-188, mmu-mir-16-2, mmu-mir-7237, mmu-mir-30c-1, mmu-mir-5624, mmu-mir-7027, mmu-mir-7227, mmu-mir-695, mmu-mir-151, mmu-mir-8099-1, mmu-mir-12197, mmu-mir-6345, mmu-mir-6926, mmu-mir-5627, mmu-mir-7005, mmu-mir-5125, mmu-mir-6900, mmu-mir-692-3, mmu-mir-3061, mmu-mir-5114, mmu-mir-3068, mmu-mir-7069, mmu-mir-342, mmu-mir-8090, mmu-mir-500,
mmu-mir-744, mmu-mir-6975, mmu-mir-423, mmu-mir-8107, mmu-mir-6928, mmu-mir-6910, mmu-mir-3103, mmu-mir-153, mmu-mir-7090, mmu-mir-6902, mmu-mir-8105, mmu-mir-3473e, mmu-mir-3084-1, mmu-mir-8094, mmu-mir-6947, mmu-mir-3473d, mmu-mir-6966, mmu-mir-1906-1, mmu-mir-1960

microRNA set: Zfp42
